# KYSE-520

Organism: Homo sapiens
Source: Harmonizome dataset Sanger Dependency Map Cancer Cell Line Proteomics
Set type: cell line
Association: gene-cell line associations by differential expression of genes across cell lines
Measurement: protein expression by mass spectrometry

cell line derived from Esophageal Squamous Cell Carcinoma Tumour (Cell Model Passports, SIDM01025)

Higher abundance (99):
ABCC1 ABCC6 ALB AMFR AMOTL2 ASCC1 ATF2 AXL BAD BCAM CDNF CEBPB CES1 CSNK2A1 CYBRD1 CYP4F11 DHRS7 DHX38 DPH2 DRG2 EGFR ERAP2 FAM184A FYTTD1 GINS2
GK GMPPA GOT2 GPC1 GRB7 GTPBP6 HECTD1 HECTD3 HNRNPA2B1 HSPD1 HSPE1 IDH3B IGFBP6 ITGA6 KRT10 KRT14 KRT5 LDAH LOC105371061 LYRM2 MED15 METTL14 MFF MGME1 MPRIP
MRI1 MUC3A MYO1B MYO3B NAA30 OBSL1 PARVB PHLDA1 PHLDA2 PIK3C3 POLR2M PPP4R2 PRIM2 PRNP PTGR1 PTPN2 PTPRK RAB18 RAB21 RWDD1 SCUBE1 SEC61G SFN SIKE1 SIPA1
SLC12A7 SLC29A1 SLU7 SP3 SPCS2 SPCS3 SPECC1L SPNS1 SRXN1 SUMF2 TMED2 TMEM230 TMEM98 TMX2 TRBV7-6 TUBB6 TXNDC15 VPS53 WDR48 WDR75 YES1 YIPF4 ZC3H14 ZWINT

Lower abundance (98):
KIF2A, HERC1, TTC27, INPPL1, TRIM65, DNAJB2, DDX55, KLHL7, CROT, GNB4, GULP1, MTHFS, SGTB, NUDT4, SYT1, B4GALT5, EPHA4, ERAP1, AMOT, TIMM8A, PYCR1, RING1, HLA-H, NUP85, KIF3A,
TPMT, HERC2, UBP1, DAXX, IAH1, RWDD4, SRPK1, PDLIM3, RILPL1, PRRC2B, B4GALT1, RASA1, STIM2, ENDOG, PSMD10, DPH5, ATPAF2, DUSP11, GPKOW, XRCC6, GALNT7, GTF3C2, RSU1, AK6, DIMT1,
PRDX2, LIMS1, BRD1, ZFYVE1, NCS1, ARID1B, PPP1R2, SIRT1, HSP90AB3P, MTHFD1L, SUSD2, MPST, TOMM7, ANAPC10, ZNF280C, UBR5, PACS1, LGMN, LRCH4, XRCC5, PLEKHF1, RNASET2, PITPNA, MAGEA10, GUSB,
EXOSC1, GOLPH3, CXCR4, ARG2, CBX8, NBEAL1, BPGM, RNF25, DHX8, WDR26, SCML2, UNC119B, CREB1, RWDD3, CFAP45, PARN, SUMO1, PLXNB2, ISG20L2, EXOSC8, MYEF2, RPRD1A, DUSP23

Link: https://cellmodelpassports.sanger.ac.uk/passports/SIDM01025
